gamete necrotic death increased
Caenorhabditis elegans, WormBase phenotype annotations

Ooctyes and or sperm appear vacuolated and degenerated compared to gametes in control animals. This degeneration is not due to normal programmed cell death.

Identifier: WBPhenotype:0002260
Parent terms: is a necrotic cell death increased

Genes whose perturbation gives this phenotype (1):
- sacy-1 (RNA helicase): (allele) WBPaper00041364
